Organism: Homo sapiens
Source: Probes & Drugs

Targets (9):
- GAA (alpha glucosidase): biochemical pActivity 4.45
- RORC (RAR related orphan receptor C): biochemical pActivity 4.72
- ALDH1A1 (aldehyde dehydrogenase 1 family member A1): biochemical pActivity 4.5
- SLC22A20P (solute carrier family 22 member 20, pseudogene): cellular pActivity 4.31
- IMPA1 (inositol monophosphatase 1): biochemical pActivity 4.75
- SLC22A6 (solute carrier family 22 member 6): cellular pActivity 5.2
- ABCC2 (ATP binding cassette subfamily C member 2): cellular pActivity 4.24
- GLA (galactosidase alpha): biochemical pActivity 4.45
- HPGD (15-hydroxyprostaglandin dehydrogenase): biochemical pActivity 4.55

Compound: ochratoxin A
